GO term: eye morphogenesis
Species: Drosophila melanogaster
Database: Gene Ontology annotations
Description: The process in which the anatomical structures of the eye are generated and organized.
Identifier: GO:0048592
Parent terms: is a sensory organ morphogenesis; part of eye development
Child terms with annotated genes: compound eye morphogenesis (289); Bolwig's organ morphogenesis (9); eye photoreceptor cell differentiation (191); retinal cell programmed cell death (15)
Aspect: biological process
Evidence codes: IEA electronic annotation; IMP mutant phenotype

Genes annotated directly (6):
- RunxA (Runt related A): involved in, IEA
- cic (capicua): involved in, IMP PMID:17190598
- ds (dachsous): involved in, IMP PMID:16169485
- lz (lozenge): involved in, IMP PMID:15829516; IEA
- RunxB (Runt related B): involved in, IEA
- run (runt): involved in, IMP PMID:15829516; IEA

Further genes annotated to more specific terms (294):
boss, bun, Synd, Doa, noc, mir-7, rst, sca, rl, kay, mask, oc, sdk, Smyd4-4, ct, Sos, M6, dos, eya, dysc, pyd, Lis-1, chn, drk, shi,
EMC3, frc, ave, Ire1, B-H2, Hr3, eys, eyg, N, beat-Ia, Spf45, Pph13, ato, Vang, crb, Tak1, Dark, hh, 14-3-3epsilon, Mob2, tutl, tll, rumi, Cdc42, Syn2,
melt, upd1, Arf1, Nf-YA, Mtl, Rab11, trr, eff, dac, arm, pnt, Smyd4-1, bdl, Su(dx), stan, Raf, ptc, so, Dsor1, vg, Strica, Fur2, Ser, Med, faf,
CadN, nej, pelo, Usp47, GAA1, Rich, Cbl, pros, Smyd4-3, ro, alphaSnap, rau, E(spl)mdelta-HLH, SCAR, Shc, sv, CSN5, vimar, Blimp-1, mts, ecd, amon, nmo, kirre, Optix,
Egfr, chp, Frl, Mer, arr, Arf6, br, hyx, rin, foxo, Past1, Prim2, Cka, Ras85D, dpn, 14-3-3zeta, cno, peb, B-H1, sw, CadN2, boi, p120ctn, put, Smox,
p47, caup, DCTN1-p150, msk, tau, yki, PIG-C, shg, tld, sty, phyl, seq, Mitf, fng, Amph, sens, S, didum, Chc, mbt, capt, SP2353, vn, svp, lola,
Khc, Ten-m, rg, sav, Actbeta, PIG-V, dsh, wg, spg, myo, mir-bft, hop, sns, RhoGAP100F, ci, Fas2, tkv, fry, bnl, PQBP1, Rab6, smo, ksr, rho, ft,
gbb, csw, Arpc1, aPKC, Abl, Atx2, Cdc16, Efa6, ey, yrt, snama, RacGAP84C, ttk, fzr, klg, ast, Dab, klu, tsr, sev, Nepl15, Rala, Nek2, Rac1, siz,
ninaE, pk, Hrb98DE, Lam, Nrk, CycE, dachs, ru, Cam, Pez, Drice, grh, wls, Sec6, emc, l(2)gl, Cyfip, CG12605, bdg, fw, Pcyt1, PIG-S, fz, Mad, hth,
trol, prom, Rho1, Jra, ex, mbl, Lar, Tao, klar, Slik, ec, Rap1, sano, kibra, ss, hbs, Alk, aux, Hrb87F, msi, Asap, scrib, rno, ArfGAP3, gl,
Vav, Moe, EcR, mirr, Pten, sd, dgo, dpp, rdx, wts, Dronc, spi, hpo, sina, bi, Vps4, Egm, CSN4, cnk, cindr, salm, dome, Ns2, scrt, aos,
CSN8, Smyd4-2, Delta, aop, ninaG, Rip11, fj, btl, Liprin-alpha, PDZ-GEF, jeb, Dref, fred, daw, mir-263b, ara, elB, Usp5, Rok
